# diphosphoinositol polyphosphate catabolic process

Organism: Caenorhabditis elegans
Source: Gene Ontology annotations
Aspect: biological process
Evidence codes: IBA biological aspect of ancestor

The chemical reactions and pathways resulting in the breakdown of a diphosphoinositol polyphosphate, 1,2,3,4,5,6-cyclohexanehexol with one or more diphosphate groups and multiple monophosphate groups attached.

Genes annotated directly (1):
- Y92H12BL.5 (diphosphoinositol-polyphosphate diphosphatase): involved in, IBA

Identifier: GO:0071544
Synonyms: diphosphoinositol polyphosphate breakdown; diphosphoinositol polyphosphate catabolism; diphosphoinositol polyphosphate degradation
Parent terms: is a diphosphoinositol polyphosphate metabolic process; is a inositol phosphate catabolic process
